Decreased circulating free fatty acid level
Homo sapiens, Human Phenotype Ontology gene annotations

Identifier: HP:0040299
Synonyms: Low fatty acids level
Parent terms: is a Abnormal circulating free fatty acid concentration

Genes with this phenotype in their diseases (4):
- UCP2 (uncoupling protein 2): Hyperinsulinism due to UCP2 deficiency (ORPHA:276556, very frequent)
- ABCC8 (ATP binding cassette subfamily C member 8): Autosomal dominant hyperinsulinism due to SUR1 deficiency (ORPHA:276575, very frequent)
- HNF1A (HNF1 homeobox A): Hyperinsulinism due to HNF1A deficiency (ORPHA:324575, very frequent)
- KCNJ11 (potassium inwardly rectifying channel subfamily J member 11): Autosomal recessive hyperinsulinism due to Kir6.2 deficiency (ORPHA:79644, frequent)
